vasculogenesis involved in coronary vascular morphogenesis
Macaca mulatta, Gene Ontology annotations

The differentiation of endothelial cells from progenitor cells that contributes to blood vessel development in the heart, and the de novo formation of blood vessels and tubes.

Identifier: GO:0060979
Synonyms: coronary vasculogenesis; vasculogenesis involved in coronary blood vessel morphogenesis
Parent terms: is a vasculogenesis; part of coronary vasculature morphogenesis
Aspect: biological process
Evidence codes: IEA electronic annotation

Genes annotated directly (2):
- NOTCH1 (notch receptor 1): involved in, IEA
- SPRED1 (sprouty related EVH1 domain containing 1): involved in, IEA
